Compounds and their targets, Probes & Drugs
Organism: Homo sapiens
Each line gives the genes, then the name.

DRD3 (agonist; drug target) -> ETILEVODOPA
DRD3 (antagonist; biochemical pActivity 7.2); DRD2 (antagonist; biochemical pActivity 6.75) -> (+)-UH232
DRD3 (antagonist; drug target) -> mesdopetam
DRD3 (biochemical pActivity 4.57); HRH1 (biochemical pActivity 5.34); ADRA2B (biochemical pActivity 4.7) -> TAUROLIDINE
DRD3 (biochemical pActivity 4.66) -> MEBROFENIN
DRD3 (biochemical pActivity 4.89) -> PD178057
DRD3 (biochemical pActivity 4.89) -> PD182156
DRD3 (biochemical pActivity 5.06); SLC6A3 (biochemical pActivity 5.14); HTR1A (biochemical pActivity 5.12) -> PD205426
DRD3 (biochemical pActivity 5.21) -> PD092038
DRD3 (biochemical pActivity 5.28); DRD2 (biochemical pActivity 5.82); DRD1 (biochemical pActivity 6.1) -> BULBOCAPNINE
DRD3 (biochemical pActivity 5.33) -> PD177935
DRD3 (biochemical pActivity 5.33); DRD1 (biochemical pActivity 5.71); DRD2 (biochemical pActivity 5.69) -> ETOLOXAMINE
DRD3 (biochemical pActivity 5.4); KCNH2 (biochemical pActivity 6.0); CCR5 (cellular pActivity 8.89) -> PD084732
DRD3 (biochemical pActivity 5.45); NPY5R (antagonist; biochemical pActivity 8.89; cellular pActivity 8.85; drug target) -> MK-0557
DRD3 (biochemical pActivity 5.48; cellular pActivity 5.48); DRD2 (biochemical pActivity 5.29; cellular pActivity 5.29) -> PD243115
DRD3 (biochemical pActivity 5.51) -> PD090597
DRD3 (biochemical pActivity 5.54); DRD4 (biochemical pActivity 6.09) -> PD090599
DRD3 (biochemical pActivity 5.57); SLC6A3 (biochemical pActivity 5.44); CCR5 (cellular pActivity 8.96) -> PD082991
DRD3 (biochemical pActivity 5.57; cellular pActivity 5.57); DRD2 (biochemical pActivity 5.74; cellular pActivity 5.74); DRD4 (biochemical pActivity 8.06; cellular pActivity 8.06) -> PD 168568 dihydrochloride
DRD3 (biochemical pActivity 5.85); S1PR3 (cellular pActivity 5.46); S1PR1 (cellular pActivity 7.51) -> TC-SP 14
DRD3 (biochemical pActivity 6.04); FTL (biochemical pActivity 4.85); DRD2 (biochemical pActivity 5.12) -> PD231348
DRD3 (biochemical pActivity 6.15; cellular pActivity 6.15); DRD2 (biochemical pActivity 4.85; cellular pActivity 4.8) -> PD242334
DRD3 (biochemical pActivity 6.18); DRD2 (biochemical pActivity 5.87) -> PD092026
DRD3 (biochemical pActivity 6.22); DRD2 (biochemical pActivity 6.81); DRD4 (biochemical pActivity 5.68) -> PD091631
DRD3 (biochemical pActivity 6.23); FFAR4 (agonist; biochemical pActivity 7.62; cellular pActivity 7.1) -> GPR120-IN-1
DRD3 (biochemical pActivity 6.37; cellular pActivity 6.37); DRD2 (biochemical pActivity 5.11; cellular pActivity 5.11) -> PD242960
DRD3 (biochemical pActivity 6.42); DRD2 (biochemical pActivity 6.8) -> PD093442
DRD3 (biochemical pActivity 6.47); DRD4 (biochemical pActivity 6.23) -> PD090593
DRD3 (biochemical pActivity 6.65) -> PD092030
DRD3 (biochemical pActivity 6.68) -> PD092040
DRD3 (biochemical pActivity 6.75); DRD2 (biochemical pActivity 7.11) -> PD093418
DRD3 (biochemical pActivity 6.76); DRD2 (biochemical pActivity 5.98); DRD4 (biochemical pActivity 5.99) -> PD090607
DRD3 (biochemical pActivity 6.77) -> PD092042
DRD3 (biochemical pActivity 6.8); DRD2 (biochemical pActivity 6.28) -> ADTN 5,6
DRD3 (biochemical pActivity 6.81); DRD2 (biochemical pActivity 7.36) -> PD093416
DRD3 (biochemical pActivity 6.84); DRD2 (biochemical pActivity 7.33) -> PD093436
DRD3 (biochemical pActivity 6.86); DRD2 (biochemical pActivity 6.92); DRD4 (biochemical pActivity 6.88) -> AJ76(+)
DRD3 (biochemical pActivity 6.97); DRD2 (biochemical pActivity 8.02) -> PD133303
DRD3 (biochemical pActivity 7.11; cellular pActivity 7.39) -> PD242952
DRD3 (biochemical pActivity 7.15); DRD2 (biochemical pActivity 7.11) -> PD093422
